# PMC3470785-NIHMS377161-supplement-14.pdf-223-ETV1 ETV1

Organism: Homo sapiens
Source: Enrichr library Rummagene transcription factors
Set type: gene sets mined from supplementary tables of open-access papers
Resource: https://rummagene.com/

Genes (18):
- ACAN (aggrecan)
- AMACR (alpha-methylacyl-CoA racemase)
- APOA1 (apolipoprotein A1)
- CTH (cystathionine gamma-lyase)
- CXCR3 (C-X-C motif chemokine receptor 3)
- CYP2B6 (cytochrome P450 family 2 subfamily B member 6)
- DMPK (DM1 protein kinase)
- GNAS (GNAS complex locus)
- HERPUD1 (homocysteine inducible ER protein with ubiquitin like domain 1)
- HOMER2 (homer scaffold protein 2)
- KIAA0930 (KIAA0930)
- LDLR (low density lipoprotein receptor)
- MUC4 (mucin 4, cell surface associated)
- PHTF2 (putative homeodomain transcription factor 2)
- SMOX (spermine oxidase)
- TTC39A (tetratricopeptide repeat domain 39A)
- UBXN7 (UBX domain protein 7)
- ZFX (zinc finger protein X-linked)

Study: PMC3470785
